Organism: Mus musculus
Source: MSigDB 2026.2.Mm, Mammalian Phenotype Ontology

Members (103):
a Adipoq Adipor1 Adipor2 Adra1b Afmid Agap2 Agpat2 Aida Akt2 Aldh1b1 Alms1 Angptl6 Arfgef3 Bmal1 Bscl2 Cacna1e Cav1 Cdk4 Clock Col5a3 Cpe Crtc1 Ctf1 Ctsb
Ctsl Ctss Dnajc3 Eif2ak3 Fgl1 Gck Ghr Gipr Glis3 Glo1 Gpr45 Gt(ROSA)26Sor Hnf1a Hnf1b Hprt1 Htr2c Ide Ildr2 Ins2 Insl5 Insr Irs2 Isl1 Ldlr Lep
Lepr Lipe Manf Mbd2 Mc4r Mfap2 Mgat4a Mir10b Mir375 Myd88 Ncoa3 Neurod1 Nkx2-2 Nmu Npbwr1 Npy1r Oca2 Pck1 Pdcd1lg2 Pdx1 Pex1 Pik3c2a Pik3r1 Plscr3 Pparg
Prkaa2 Prlh Pttg1 Rab37 Rapgef3 Rbm4 Rbm4b Rps6kb1 Sec61a1 Serpine1 Sgms1 Sh2b1 Sim1 Sirt3 Slc2a2 Slc2a4 Snap25 Sqstm1 Stxbp3 Tgm2 Tlr3 Tnni3k Trarg1 Trh Trp53inp1
Wfs1 Wrn Zmym2

Gene set: MP_HYPERGLYCEMIA
abnormally high concentration of glucose in the blood; generally refers to a pathological state
Exact source: MP:0001559
